microRNA set: RGS3
Species: Homo sapiens
Database: miEAA, miRTarBase mature

microRNAs (4):
- hsa-miR-126-3p
- hsa-miR-133a-3p
- hsa-miR-25-3p
- hsa-miR-26b-5p
